Gene list: PCSK6 human tf ARCHS4 coexpression
Species: Homo sapiens
Database: Enrichr library ARCHS4 TFs Coexp
Set type: genes whose expression correlates most with the named gene across public RNA-seq samples
Resource: http://amp.pharm.mssm.edu/archs4

Genes (299):
IGFBP1, TUBB1, APCS, ADH1B, SERPINA4, KNG1, AFM, APOB, SLC2A2, G6PC1, CYP4A22, SRD5A2, ABLIM3, SEMA4G, MST1P2, AMBP, SERPINC1, C4B, CYP2A6, SERPINA6, RP11-404G16.2, PAH, CPN2, ACAA1, ECHDC2,
MTARC2, CFHR5, FGB, PGLYRP2, RP11-400G3.5, APOC4-APOC2, CHRD, LRP5, CFH, FETUB, GYS2, UGT1A4, ALDH2, AKAP19, ORM2, INHBC, UGT1A1, AFMID, ADH6, SERPINA1, C8A, SLC38A3, DMGDH, GLYATL1, HAO2,
PIPOX, ALDH8A1, RP4-608O15.3, SERPIND1, MASP2, NCBP2L, SAA2-SAA4, DPYS, F10, AVPR1A, PON3, C6, MAT1A, EPHX1, HAO1, NR5A1, CYP2C9, SLCO1B1, BHMT, PROS1, HYAL1, UGT1A9, GLS2, CPN1, APOM,
TFR2, HSD17B6, ABCC3, PCK1, UGT1A3, ITIH2, F13B, HPR, VTN, AGXT2, RGN, C5, SMLR1, AQP10, ADH4, ABCB11, F12, C1RL, ZSCAN31, SERPINF2, APOF, SLC22A10, MLXIPL, A2M, C4A,
APOC1, RBP4, CYP2D6, ABCC6, LBP, BEND2, CMTM5, CP, ADH1C, ACADSB, ACSM2B, SHMT1, UROC1, FMO5, F2, TDO2, GATM, UGT2B10, APOC4, ACSS3, PRKAR2B, APOA5, ASPG, ANGPTL3, A1BG,
ABCB4, SLC22A7, SULT2A1, AMDHD1, SLC10A1, AKR1C8, C8B, SLC28A1, RP5-966M1.6, CYP2C19, ABCG8, SLC25A18, CHDH, ANG, CD5L, C4B_2, ANGPTL8, CFB, CYP2C8, GP1BA, SLC30A10, ORM1, CYP8B1, AZGP1P1, SERPING1,
SERPINA10, SLC17A2, SLC47A1, PRODH2, FGL1, CYP2B6, SLC22A1, CFHR4, EHHADH, BHMT2, ALB, SCGB1C1, ITIH1, ACSM5, SLC39A14, ADI1, DUSP9, FGG, HSD11B1, PON1, C8G, ACOX2, SERPINA11, CPB2, BAAT,
APOH, ALDH4A1, FAXDC2, ASGR1, HPN, C2orf72, SELP, HABP2, TAT, ABCG5, AADAC, UGT2B15, HNF4A, F5, LRG1, AOX1, F7, CYP2C18, FMO3, TMPRSS6, MTND4P20, C3, C2, UGT3A1, GJB1,
KLKB1, PROZ, UGT2B27P, CERS2, CFHR1, PF4V1, MST1, F9, ARG1, C4BPA, CYP4A11, AHSG, FTCD, CYP2E1, HP, FGFR4, GBP7, TMT1A, ASGR2, SCARB1, GNMT, OTC, CYP4F3, SLC27A5, ABAT,
UGT2B7, SERPINA7, CRP, HRG, TREML1, ITIH4, TST, MBL2, SARDH, C4BPB, PLGLB2, SAA4, HPX, MAOB, PROC, GCGR, ACOT12, C3P1, ENTPD5, OIT3, STAB2, CFI, CYP4F2, GLYCTK, CYP3A5,
SERPINA3, GCKR, CYP2A7, GLTPD2, SH3BGRL2, ABCC6P1, HSD17B13, LEPR, ACSM2A, APOC2, POR, ALDH1L1, DAO, ABCC2, ADH1A, NR1I2, A1CF, CXCR2P1, SLC13A5, HGFAC, ITIH3, HGD, AGT, SAA2, PC,
AKR1C4, FCN2, ACMSD, SLC25A47, NR1H4, SERPINA5, AGXT, SDS, SLC27A2, GC, CYP3A4, CFHR3, C9, PLG, UGT2B4, HAAO, CFHR2, UPB1, MFAP3L, FGA, HPD, F11, MMD, C1S
